dGTP binding
Rattus norvegicus, Gene Ontology annotations

Binding to dGTP, deoxyguanosine triphosphate.

Identifier: GO:0032567
Parent terms: is a guanyl deoxyribonucleotide binding; is a anion binding
Aspect: molecular function
Evidence codes: IEA electronic annotation; ISO sequence orthology

Genes annotated directly (1):
- Samhd1 (SAM and HD domain containing deoxynucleoside triphosphate triphosphohydrolase 1): enables, IEA; ISO
